# ATP biosynthetic process

Organism: Sus scrofa
Source: Gene Ontology annotations
Aspect: biological process
Evidence codes: IBA biological aspect of ancestor; IEA electronic annotation; ISS sequence or structural similarity

The chemical reactions and pathways resulting in the formation of ATP, adenosine 5'-triphosphate, a universally important coenzyme and enzyme regulator.

Genes annotated directly (6):
- LDHC (lactate dehydrogenase C): acts upstream of or within, ISS
- TGFB1 (transforming growth factor beta 1): involved in, ISS; IEA
- ALDOA (aldolase, fructose-bisphosphate A): involved in, IEA
- NUDT2 (nudix hydrolase 2): involved in, IBA
- COX11 (cytochrome c oxidase copper chaperone COX11): involved in, IEA
- SLC25A13 (solute carrier family 25 member 13): involved in, IEA

Further genes annotated to more specific terms (32):
MIMS2 ATP5ME A0A8W4F7B9 LOC100519871 ATP8 A0A4X1VAU5 A0A287A2B0 A0A287BN31 K7GS22 ATP5MG A0A8W4F7J4 A0A8W4FN03 ATP5F1A ATP5F1B ATP5PD A0A287ANB6 ATP6 ATP5PF A0A8D0RAI5 STOML2 A0A8W4FIE7 ATP5MC3 F1SMF9 ATP5F1D ATP5MC2
A0A287BQK5 ATP5MC1 ATP5PO ATP5F1C A0A287BMJ3 ATP5PB A0A8W4FHQ9

Identifier: GO:0006754
Synonyms: ATP anabolism; ATP biosynthesis; ATP formation; ATP synthesis
Parent terms: is a nucleoside triphosphate biosynthetic process; is a purine ribonucleotide biosynthetic process; is a purine ribonucleoside triphosphate biosynthetic process; is a ATP metabolic process
Child terms with annotated genes: proton motive force-driven ATP synthesis (32)
